Organism: Mus musculus
Source: Gene Ontology annotations
Aspect: molecular function
Evidence codes: EXP inferred from experiment; IEA electronic annotation

Genes annotated directly (2):
- Ces2a (carboxylesterase 2A): enables, EXP PMID:15123619; IEA
- Ces2e (carboxylesterase 2E): enables, IEA

GO term: trans-permethrin hydrolase activity
Catalysis of the reaction: (-)-trans-permethrin + H2O = H+ + (3-phenoxyphenyl)methanol + (1S,3R)-3-(2,2-dichlorovinyl)-2,2-dimethylcyclopropanecarboxylate.
Identifier: GO:0102209
Parent terms: is a carboxylic ester hydrolase activity
